Organism: Xenopus tropicalis
Source: Gene Ontology annotations
Aspect: biological process
Evidence codes: IBA biological aspect of ancestor; IEA electronic annotation; ISS sequence or structural similarity

Genes annotated directly (9):
- clp1 (cleavage factor polyribonucleotide kinase subunit 1): acts upstream of or within, ISS; IEA | involved in, IBA
- ddx1 (DEAD/H-box helicase 1): acts upstream of or within, ISS
- rtcb (RNA 2',3'-cyclic phosphate and 5'-OH ligase): acts upstream of or within, IEA; ISS
- rtraf (RNA transcription, translation and transport factor): involved in, IBA
- trpt1 (tRNA phosphotransferase 1): involved in, IBA
- tsen15 (tRNA splicing endonuclease subunit 15): acts upstream of or within, IEA
- tsen2 (tRNA splicing endonuclease subunit 2): acts upstream of or within, IEA
- tsen34 (tRNA splicing endonuclease subunit 34): acts upstream of or within, IEA
- zbtb8os (zinc finger and BTB domain containing 8 opposite strand): involved in, IBA

Further genes annotated to more specific terms (1):
tsen54

GO term: tRNA splicing, via endonucleolytic cleavage and ligation
Splicing of tRNA substrates via recognition of the folded RNA structure that brings the 5' and 3' splice sites into proximity and cleavage of the RNA at both the 3' and 5' splice sites by an endonucleolytic mechanism, followed by ligation of the exons.
Identifier: GO:0006388
Parent terms: is a RNA splicing, via endonucleolytic cleavage and ligation; is a tRNA processing
Child terms with annotated genes: tRNA-type intron splice site recognition and cleavage (3)
